Relations of Homo sapiens MCM6 in MSigDB transcription factor motif sets, through Pathway Commons

MCM6 has its expression controlled by E2F1; E2F4; RB1; TFDP1; TFDP2.